GO term: 1-deoxy-D-xylulose-5-phosphate reductoisomerase activity
Species: Arabidopsis thaliana
Database: Gene Ontology annotations
Description: Catalysis of the reaction: 2-C-methyl-D-erythritol 4-phosphate + NADP+ = 1-deoxy-D-xylulose 5-phosphate + H+ + NADPH.
Identifier: GO:0030604
Synonyms: DOXP reductoisomerase activity
Parent terms: is a oxidoreductase activity, acting on the CH-OH group of donors, NAD or NADP as acceptor
Aspect: molecular function
Evidence codes: IBA biological aspect of ancestor; IDA direct assay; IEA electronic annotation; ISS sequence or structural similarity

Genes annotated directly (1):
- DXR (1-deoxy-D-xylulose 5-phosphate reductoisomerase): enables, IDA PMID:12177470; IEA; ISS; IBA
